Term: monocyte
Species: Sus scrofa
Database: TISSUES (Jensen lab), knowledge channel; confidence from 1 to 5
Description: A mononuclear phagocytic leukocyte, 13 to 25 mm in diameter, with an ovoid or kidney-shaped nucleus, containing lacy, linear chromatin and abundant gray-blue cytoplasm filled with fine reddish and azurophilic granules. Formed in the bone marrow from promonocytes, monocytes are transported to tissues such as the lung and liver, where they develop into macrophages.
Identifier: BTO:0000876
Parent terms: is a leukocyte; is a mononuclear phagocyte
Aspect: BrendaTissueOBO

Genes annotated directly (1):
- IL12RB2 (interleukin 12 receptor subunit beta 2): confidence 4, UniProtKB-RC
